Organism: Homo sapiens
Source: ChEA3 tissue library, fibroblast
Content: genes co-expressed with the factor in samples of this tissue

Co-expressed genes (300):
IRF2BP1, SUPT5H, GPSM1, LZTR1, MIB2, MAP3K10, BRF1, HGS, PPP1R16A, TBC1D10B, SBF1, FKBP8, STRN4, AKAP8L, FLYWCH1, PAF1, EVI5L, PPP1R9B, SCYL1, NAPA, FBXW5, ULK3, TMEM259, PITPNM1, WRNIP1,
ZSWIM8, BOP1, ESRRA, GAK, TAOK2, TRIR, SGSM2, VPS18, MAP3K11, STK11, AKT1, RBM42, TRIM3, LONP1, APBB1, GPAA1, BCL7B, KLC2, SELENOO, ZNF205, KLHL22, ZBTB7B, ZFTRAF1, DHX38, LRP3,
CAPN15, ACAP3, ZNF653, DVL1, ZNF777, PKD1, CACTIN, EIF3G, SLC4A2, MCRIP1, E4F1, ZNF282, MAPK8IP3, ZNF787, GIPC1, CLTB, ABHD8, SMG6, SNPH, ATG4B, PKN1, HSF1, ARFGAP1, ZNF316, GPS1,
PWWP2B, PAXX, NRSN2, ADD1, NUMA1, UBTD1, MAP2K2, MZT2B, UBXN6, SGTA, GRK2, DAPK3, CCDC106, REXO1, CAPN10, PIK3R2, RNF40, ARAP1, CTDP1, EEF1D, NEURL4, STUB1, ZNF598, NR1H2, SLC22A17,
WDR81, ALKBH5, CTBP1, PPP2R1A, FAM53B, BCAR1, REPIN1, TYK2, HOMER3, PPP6R2, UBC, IP6K1, EXOC7, THRA, CDC34, PPP1R12C, GNA11, KIFC2, FASTK, SDF4, ABHD17A, SCAF1, TSSC4, ADAM15, CENPB,
SKIC2, ZNF628, MAP7D1, KCTD17, SLC66A2, DTX3, DNASE1L2, ZBTB22, TOM1L2, LMF2, PIN1, ACSF2, ARMC5, ACO2, CEP131, USF2, AMBRA1, ST13P4, GET3, ZBTB4, GIT1, POLRMT, TMEM250, PPP2R5B, DHX30,
FBRS, MAFK, AP3D1, ZNF444, RAI1, ISOC2, TP53I13, DEF8, FBXL6, SH3GLB2, NGRN, FBXL19, TMEM89, NECAB3, EGLN2, KDM4B, USP20, TSC22D4, ZGLP1, PI4KA, SSBP4, MTCYBP2, NFKBIL1, AUP1, EDC4,
TESK1, GDI1, BRD1, PPP1R37, SCRIB, NBL1, ADRM1, EMILIN1, NCDN, RP11-182J1.11, CDC37, BAX, SIRT6, RP13-483F6.2, NPLOC4, ZBED1, VPS16, SLC38A10, CEP170B, VOPP1, FZR1, DUSP8, EIF4H, MADD, TBC1D10A,
CCDC85B, CTB-50L17.10, TOM1, RNF220, FAM171A2, MAST2, MAN2C1, TMEM132A, PHRF1, ZNF646, PLEKHM2, ANAPC2, DOHH, RUSF1, INTS11, DDX49, BRSK1, BBC3, ENKD1, PLEKHH3, TBKBP1, HDAC5, DDB1, CIC, TRIP6,
AP2A1, HLA-A, CLPTM1, AGAP3, PRPF31, RELL2, PHF1, FLII, WDR4, ATAD3A, ADGRB2, CCDC124, SLC2A4RG, FAM193B, CALM3, SIPA1, SCAP, PTOV1, TNK2, TCAP, FAAP100, GTPBP6, CD2BP2, CLIP2, PI4KB,
COG4, IPO13, ARL6IP4, ATP13A1, NOC2L, MED16, GBF1, PTPA, VPS51, BIN1, OGFR, GTF3C5, MAZ, TREML3P, ZNF512B, ATG101, CLCN7, STX5, SBNO2, SLC12A4, HMG20B, MOB2, MTCH1, PRSS12, BRAT1,
ZNF324, FOXK2, ATF4, SLC23A2, CSNK1G2, U2AF2, COPE, PHC2, RP11-241J12.1, CORO1B, ZNF865, FOXK1, DPP7, PPP1R14B, USP19, ATP6V0A1, TMEM240, SNRNP70, SAFB2, D2HGDH, SLC25A25, RABL6, KIFC3, WBP2, ATP6V0E2

Transcription factor: ZBTB17 (zinc finger and BTB domain containing 17)
